Organism: Homo sapiens
Source: Enrichr library DepMap WG CRISPR Screens Sanger CellLines 2019
Set type: genes whose CRISPR knockout reduces the fitness of a cancer cell line
Resource: https://depmap.org/

Genes (214):
PSMG2, TSEN2, ACOX1, PPP2CA, RMI1, GCNT3, EXOC2, NFYB, TBL1XR1, PNISR, ZNF705D, ATP5MF, TCEAL7, SART1, TCERG1, FTH1, MAP3K7, PRP4K, CYB5R4, ZNF83, CCAR1, C19orf53, RPN1, FRA10AC1, BUD13,
TRMT11, NDUFAB1, GNAQ, FKBP3, PPP3R1, WFDC11, TLK2, WNK1, TDG, DHX35, MBTPS2, IFT81, H2BC18, P2RY10, LYRM2, ZNF410, ASH2L, ZNF567, ENTPD5, STX5, INTS12, NSMCE4A, TBP, CD3D, CCNC,
PPP1CA, CDCA5, PCDHA8, RIC1, IL18, RTRAF, FAM149B1, RPS19BP1, KRAS, CRIPT, CCDC12, YPEL5, SSX1, KANSL1, LCE5A, SUPT4H1, RFPL4A, CCDC62, CCDC174, CEP192, SHLD2, ERGIC2, SLC25A26, CD86, BMI1,
INTS5, EAF1, SASS6, SKAP2, PDCD2, TADA2A, USP18, FAR2, KIFBP, HSP90B1, TAF1D, ZNF714, DNAAF10, NUP58, PTMA, UBE2H, ZNF763, CPSF4, ZNF836, TIPARP, C2orf76, CKS2, CFAP20, VPS4B, CENPU,
CEPT1, DNAJA1, ELP2, MICOS10, CFLAR, WFDC9, H2BC21, TIMM23, CCDC90B, DHPS, CWF19L2, HEPN1, IKBKG, DDX51, SNRPC, CHTOP, CLASRP, EFR3A, ATL2, EIF4G1, TMSB4Y, BOLA3, MRPL42, PTPN20, GMNN,
THOC6, ZNF69, WDR74, RAB6A, ZFC3H1, TAF13, PAIP1, SUMO2, ZC3H13, CSTF1, ARPC3, ZC3H11A, H2AC12, CAND1, ZMAT2, TOR1AIP2, STATH, PPID, SNAP23, CNOT1, PPP4R1, TTC19, DHX40, UBE2N, DNAJC9,
E4F1, ADAR, TOMM20, C14orf39, ADAM2, PDS5A, NSMCE2, HNRNPA2B1, ISY1-RAB43, CDCA3, VPS37A, SUCLA2, CSHL1, AGAP6, HMGN5, ORC5, RIGI, NOP53, AP1S2, PRKRA, TMEM258, LRRC28, POLR2M, UBIAD1, PLEKHM1,
ZNF285, YWHAE, CCDC86, ACSL4, MMAB, C18orf32, CAST, WDR83, WWTR1, NXF1, LRRC37A3, YEATS4, RBM10, GPATCH1, UBE2S, CDS2, UBL3, XKR9, WFDC13, FOSL1, PCDH11X, RBM18, IPMK, PRDX3, CYP2C18,
CALM2, EAPP, KRTAP9-2, ALG10B, VRK1, CCDC152, NFYA, ANGPTL3, TMPRSS11F, FAM3B, MBTPS1, ST3GAL1, DCTN4, AKR1D1

Set: HuP-T3
